# lateral plasma membrane (GO:0016328)

Organism: Mus musculus
Source: miEAA, GO Annotations indirect mature

microRNAs (131):
- mmu-let-7b-5p
- mmu-miR-10a-5p
- mmu-miR-10b-5p
- mmu-miR-124-3p
- mmu-miR-124-5p
- mmu-miR-1251-5p
- mmu-miR-129-1-3p
- mmu-miR-129-2-3p
- mmu-miR-136-5p
- mmu-miR-139-5p
- mmu-miR-143-5p
- mmu-miR-149-5p
- mmu-miR-155-5p
- mmu-miR-15a-5p
- mmu-miR-181a-5p
- mmu-miR-185-5p
- mmu-miR-186-5p
- mmu-miR-1896
- mmu-miR-1903
- mmu-miR-190a-5p
- mmu-miR-1933-3p
- mmu-miR-1943-5p
- mmu-miR-1958
- mmu-miR-199a-5p
- mmu-miR-19b-3p
- mmu-miR-1a-3p
- mmu-miR-1b-5p
- mmu-miR-200a-3p
- mmu-miR-200b-3p
- mmu-miR-203-5p
- mmu-miR-206-3p
- mmu-miR-22-3p
- mmu-miR-222-3p
- mmu-miR-223-3p
- mmu-miR-24-3p
- mmu-miR-26a-5p
- mmu-miR-297a-5p
- mmu-miR-297b-3p
- mmu-miR-297b-5p
- mmu-miR-297c-5p
- mmu-miR-3064-5p
- mmu-miR-3065-5p
- mmu-miR-3067-5p
- mmu-miR-3070-2-3p
- mmu-miR-3070-3p
- mmu-miR-3073a-3p
- mmu-miR-3085-3p
- mmu-miR-30a-5p
- mmu-miR-30b-5p
- mmu-miR-30c-5p
- mmu-miR-30d-5p
- mmu-miR-30e-5p
- mmu-miR-3110-3p
- mmu-miR-320-3p
- mmu-miR-323-3p
- mmu-miR-324-3p
- mmu-miR-325-3p
- mmu-miR-329-3p
- mmu-miR-335-3p
- mmu-miR-339-5p
- mmu-miR-340-5p
- mmu-miR-344d-3p
- mmu-miR-344e-3p
- mmu-miR-344f-3p
- mmu-miR-3470a
- mmu-miR-3473a
- mmu-miR-3473d
- mmu-miR-362-3p
- mmu-miR-362-5p
- mmu-miR-369-3p
- mmu-miR-374b-5p
- mmu-miR-374c-5p
- mmu-miR-376c-3p
- mmu-miR-384-3p
- mmu-miR-384-5p
- mmu-miR-3965
- mmu-miR-410-3p
- mmu-miR-425-5p
- mmu-miR-434-3p
- mmu-miR-448-3p
- mmu-miR-466a-3p
- mmu-miR-466b-3p
- mmu-miR-466c-3p
- mmu-miR-466d-3p
- mmu-miR-466d-5p
- mmu-miR-466e-3p
- mmu-miR-466f
- mmu-miR-466f-3p
- mmu-miR-466f-5p
- mmu-miR-466h-5p
- mmu-miR-466i-3p
- mmu-miR-466i-5p
- mmu-miR-466j
- mmu-miR-466k
- mmu-miR-466l-5p
- mmu-miR-466m-3p
- mmu-miR-466m-5p
- mmu-miR-466n-3p
- mmu-miR-466n-5p
- mmu-miR-466o-3p
- mmu-miR-466p-3p
- mmu-miR-466q
- mmu-miR-467e-5p
- mmu-miR-467f
- mmu-miR-467g
- mmu-miR-467h
- mmu-miR-5101
- mmu-miR-511-3p
- mmu-miR-5135
- mmu-miR-541-5p
- mmu-miR-568
- mmu-miR-654-3p
- mmu-miR-664-3p
- mmu-miR-669c-3p
- mmu-miR-669f-3p
- mmu-miR-669i
- mmu-miR-669j
- mmu-miR-669m-3p
- mmu-miR-669m-5p
- mmu-miR-674-5p
- mmu-miR-677-5p
- mmu-miR-680
- mmu-miR-690
- mmu-miR-692
- mmu-miR-694
- mmu-miR-703
- mmu-miR-706
- mmu-miR-758-3p
- mmu-miR-7b-5p
- mmu-miR-882
- mmu-miR-9-5p
